neuron cell body absent misplaced WBPhenotype:0001333
Caenorhabditis elegans, WormEnrichr library Phenotypes WormBase 2018

Set type: genes associated with a phenotype

Genes (15):
- mltn-1 (MLt-TeN (mlt-10) related)
- mec-3 (Mechanosensory protein 3)
- her-1 (Protein her-1)
- tbx-2 (T-box protein 2)
- unc-86 (Transcription factor unc-86)
- egl-1 (Programmed cell death activator egl-1)
- tat-1 (Phospholipid-transporting ATPase tat-1)
- sqv-6 (Xylosyltransferase sqv-6;protein xylosyltransferase)
- unc-41 (Putative stoned B-like protein)
- hlh-2 (Helix-loop-helix protein hlh-2)
- sax-7 (Fibronectin type-III domain-containing protein;Neuroglian)
- lin-32 (Protein lin-32)
- hlh-14 (Helix-loop-helix protein 14)
- dig-1 (Mesocentin)
- egl-5 (Homeobox protein egl-5)
